# negative regulation of transcription by RNA polymerase II

Organism: Candida albicans SC5314
Source: Gene Ontology annotations
Aspect: biological process
Evidence codes: IBA biological aspect of ancestor; IDA direct assay; IEA electronic annotation; IGI genetic interaction; IMP mutant phenotype; IPI physical interaction; ISS sequence or structural similarity

Any process that stops, prevents, or reduces the frequency, rate or extent of transcription mediated by RNA polymerase II.

Genes annotated directly (21):
- ASH1 (DNA-binding transcription repressor): acts upstream of or within, IGI with SGD:S000001668 PMID:12446785
- EFG1 (KilA-N domain-containing central transcriptional regulator EFG1): acts upstream of or within, IMP PMID:12634327; IMP PMID:12798685; IMP PMID:15218092; IGI with SGD:S000004618 PMID:11238897
- EFH1 (KilA-N domain-containing transcriptional regulator EFH1): acts upstream of or within, IMP PMID:15218092
- HAP43 (Hap43p): acts upstream of or within, IMP PMID:30068562; IMP PMID:21131439
- MTLA1 (Mtla1p): acts upstream of or within, IMP PMID:10455055; IMP PMID:14622594
- MTLALPHA2: acts upstream of or within, IMP PMID:10455055; IMP PMID:14622594
- NRG1 (Nrg1p): acts upstream of or within, IMP PMID:11532938; IMP PMID:15814840; IMP PMID:15814841
- OPI1 (transcriptional regulator): acts upstream of or within, IGI with SGD:S000001012 PMID:14587102
- RFG1 (HMG domain-containing transcriptional repressor): acts upstream of or within, IMP PMID:15814840 | involved in, IBA
- RFX2 (Rfx2p): acts upstream of or within, IGI with SGD:S000004166 PMID:19252121; IMP PMID:19252121
- SFL1 (Sfl1p): acts upstream of or within, IGI with SGD:S000005666 PMID:17715361; IDA PMID:23966855; IMP PMID:23966855
- SFP1 (zinc-coordinating transcription factor): acts upstream of or within, IDA PMID:36422017
- SFU1 (Sfu1p): acts upstream of or within, IMP PMID:15387822 | involved in, IBA
- SIN3 (transcriptional regulator): acts upstream of or within, IMP PMID:12798685; ISS PMID:14587102 | involved in, IBA
- SKO1 (Sko1p): acts upstream of or within, IMP PMID:20388546
- SSN3 (cyclin-dependent serine/threonine protein kinase): acts upstream of or within, IMP PMID:34982775
- SSN6 (transcription regulator): acts upstream of or within, IMP PMID:12581357; IMP PMID:15814841; IGI with SGD:S000000316 PMID:12581357; IGI with SGD:S000000316 PMID:15814841 | involved in, IBA
- TCC1 (Tcc1p): acts upstream of or within, IPI with CGD:CAL0005939 PMID:16998076 | involved in, IBA
- TUP1 (chromatin-silencing transcriptional regulator): acts upstream of or within, IMP PMID:15814840; IMP PMID:15814841
- ZCF21 (Zcf21p): acts upstream of or within, IMP PMID:26700268
- ZCF32 (Zcf32p): acts upstream of or within, IMP PMID:27498700

Genes annotated directly: acts upstream of or within, IEA (16):
- CAALFM_C101300WA (uncharacterized protein)
- CAALFM_C306150WA (uncharacterized protein)
- CAALFM_C602690CA (uncharacterized protein)
- CKA1 (casein kinase 2 catalytic subunit)
- CKB2 (casein kinase 2 regulatory subunit)
- CMK2 (calmodulin-dependent protein kinase)
- CYR1 (adenylate cyclase)
- GPA2 (guanine nucleotide-binding protein subunit alpha)
- HRK1 (putative serine/threonine protein kinase)
- HST3 (NAD-dependent histone deacetylase)
- SHA3 (putative serine/threonine protein kinase)
- SWI4 (SBF complex DNA-binding subunit)
- TPK2 (cAMP-dependent protein kinase catalytic subunit)
- TRA1 (histone acetyltransferase)
- TSA1 (thioredoxin peroxidase)
- TSA1B (Tsa1bp)

Genes annotated directly: involved in, IBA (10):
CAALFM_C111690WA, CAALFM_C204130WA, CAALFM_CR02430CA, CAALFM_CR06780WA, CUP9, GAT1, GLN3, GZF3, HIR3, SWC4

Identifier: GO:0000122
Synonyms: down regulation of transcription from RNA polymerase II promoter; down-regulation of transcription from RNA polymerase II promoter; downregulation of transcription from RNA polymerase II promoter; inhibition of transcription from RNA polymerase II promoter; negative regulation of transcription from Pol II promoter; negative regulation of transcription from RNA polymerase II promoter
Parent terms: is a regulation of transcription by RNA polymerase II; is a negative regulation of DNA-templated transcription
Regulates: negatively regulates transcription by RNA polymerase II
